Organism: Homo sapiens
Source: miEAA, NPInter precursor

microRNAs (1):
- hsa-mir-448

microRNA set: DNAJB11
